Organism: Mus musculus
Source: MSigDB 2026.2.Mm, BioCarta pathways

Members (19):
Prkacb, Prkar2b, Calm1, Nos1, Ppp3cb, Prkcb, Ppp3cc, Prkar1a, Grin1, Grin2a, Prkar2a, Grin2d, Prkca, Dlg4, Ppp3ca, Grin2c, Prkar1b, Calm3, Grin2b

Set: BIOCARTA_NOS1_PATHWAY
Nitric Oxide Signaling Pathway. Glutamatergic-mediated nitric oxide (NO) production occurs via the N-methyl-D-aspartic acid (NMDA) postsynaptic density protein 95 (PSD95)-neuronal nitric oxide synthase (NOS1) ternary complex. The increased intracellular Ca2+ stimulates the interaction of nNOS and calmodulin (CaM) and the translocaton of nNOS from the plasma membrane to the cytoplasm. The dephosphorylation of nNOS by Calcineurin catalyzes the conversion of arginine to citrulline and nitric oxide (NO), which turns on guanylate cyclase and the various cGMP regulated signaling pathways.
